methionyl glutamyl tRNA synthetase complex
Aspergillus nidulans FGSC A4, Gene Ontology annotations

A complex consisting of methionyl- and glutamyl-tRNA synthetases. The tRNA synthetases present in the complex bind to their cognate tRNAs more efficiently than they do as monomers.

Identifier: GO:0017102
Parent terms: is a protein-containing complex; part of cytoplasm
Aspect: cellular component
Evidence codes: IBA biological aspect of ancestor; IEA electronic annotation

Genes annotated directly (3):
- ANIA_01380 (methionine--tRNA ligase MES1): part of, IEA
- ANIA_08224 (glutamate--tRNA ligase GUS1): part of, IBA
- ANIA_10474 (putative cofactor for methionyl- and glutamyl-tRNA synthetases): part of, IBA
